Organism: Drosophila melanogaster
Source: Alliance of Genome Resources disease annotations
Evidence codes: IEA electronic annotation

Associated genes (1):
- B9d2 (B9d2): implicated via orthology, IEA based on B9D2 (Hsa)

Disease: Meckel syndrome 10
A Meckel syndrome that has material basis in homozygous or compound heterozygous mutation in the B9D2 gene on chromosome 19q13.
Identifier: DOID:0061295
Synonyms: Meckel syndrome, type 10; MKS10
Parent terms: is a autosomal recessive disease; is a Joubert syndrome; is a Meckel syndrome
